# Carnitine-Acylcarnitine Translocase Deficiency

Organism: Homo sapiens
Source: DisGeNET, all sources
Class: Disease or Syndrome

Score 0.3 or more (1):
SLC25A20

Score below 0.1, mostly text-mined (6):
HADHA, IDS, SLC16A1, NCOA3, MCAT, MCPH1

UMLS: C0342791
